L-cysteine desulfurase complex
Rattus norvegicus, Gene Ontology annotations

A protein complex capable of cysteine desulfurase activity decomposing L-cysteine to L-alanine and sulfur. It belongs to a ubiquitous family of pyridoxal 5-phosphate (PLP)-dependent enzymes.

Identifier: GO:1990221
Parent terms: is a sulfurtransferase complex
Child terms with annotated genes: mitochondrial [2Fe-2S] assembly complex (5)
Aspect: cellular component
Evidence codes: IBA biological aspect of ancestor

Genes annotated directly (1):
- Lyrm4 (LYR motif containing 4): part of, IBA

Further genes annotated to more specific terms (4):
- Iscu (iron-sulfur cluster assembly enzyme)
- Ndufab1 (NADH:ubiquinone oxidoreductase subunit AB1)
- Fxn (frataxin)
- Nfs1 (NFS1 cysteine desulfurase)
